Disease: Peyronie's disease
Species: Rattus norvegicus
Database: Alliance of Genome Resources disease annotations
Description: A condition characterized by hardening of the PENIS due to the formation of fibrous plaques on the dorsolateral aspect of the PENIS, usually involving the membrane (tunica albuginea) surrounding the erectile tissue (corpus cavernosum penis). This may eventually cause a painful deformity of the shaft or constriction of the urethra, or both.
Identifier: DOID:8616
Synonyms: fibrous cavernitides; fibrous cavernitis; induratio penis plastica; Penile Fibromatosis; penile induration; Peyronie's fibromatosis
Parent terms: is a penile disease; is a connective tissue disease
Evidence codes: IMP mutant phenotype

Associated genes (1):
- Hdac2 (histone deacetylase 2): implicated, IMP PMID:24841412
